Organism: Rattus norvegicus
Source: miEAA, miRBase Seed family mature

microRNAs (1):
rno-miR-15b-3p

microRNA set: GAAUCAU
